PSMB2 (Homo sapiens): relations recorded in MSigDB transcription factor motif sets

PSMB2 has its expression controlled by CREB1; MAFG; NFE2L1; SMAD1.